Organism: Homo sapiens
Source: Enrichr library DSigDB
Set type: genes related to a drug: targets, kinase assay hits, perturbation signatures and literature links
Resource: http://tanlab.ucdenver.edu/DSigDB/DSigDBv1.0/

Genes (13):
BAX, HSD17B10, ALOX15, CYCS, CYP1A2, CASP9, POLK, CAT, KDM4A, TDP1, FEN1, CASP3, SOD2

Gene set: Fraxetin CTD 00003443
